piRNA binding
Homo sapiens, Gene Ontology annotations

Binding to a piRNA, a Piwi-associated RNA, a 24- to 30-nucleotide RNA derived from repeat or complex DNA sequence elements and processed by a Dicer-independent mechanism.

Identifier: GO:0034584
Synonyms: Piwi-associated RNA binding
Parent terms: is a regulatory RNA binding
Aspect: molecular function
Evidence codes: IBA biological aspect of ancestor; IDA direct assay; IEA electronic annotation; IPI physical interaction; ISS sequence or structural similarity

Genes annotated directly (7):
- CNOT7 (CCR4-NOT transcription complex subunit 7): enables, IEA
- PIWIL4 (piwi like RNA-mediated gene silencing 4): enables, IDA PMID:25038252; ISS; IBA
- PIWIL3 (piwi like RNA-mediated gene silencing 3): enables, IBA
- PIWIL1 (piwi like RNA-mediated gene silencing 1): enables, IDA PMID:28552346; IBA; IEA
- HNRNPU (heterogeneous nuclear ribonucleoprotein U): enables, IPI with RNAcentral:URS00000B9152_9606 PMID:37332045
- PIWIL2 (piwi like RNA-mediated gene silencing 2): enables, IDA PMID:21193640; ISS; IBA; IEA
- TEX19 (testis expressed 19): enables, ISS
